Phenotype: vacuolar transport: normal (sirolimus)
Species: Saccharomyces cerevisiae S288C
Database: Saccharomyces Genome Database phenotype annotations
Parent terms: is a vacuolar transport: normal

Genes whose perturbation gives this phenotype (1):
- ATG34 (Atg34p): null, classical genetics, Ams1p vacuolar transport after rapamycin-induced starvation and autophagy in normal, but is abolishe PMID:20639194
